Organism: Rattus norvegicus
Source: miEAA, GO Annotations indirect mature

microRNAs (1):
rno-miR-200a-3p

microRNA set: dorsal/ventral axis specification (GO:0009950)
